# GOBP_POSITIVE_REGULATION_OF_PLASMA_MEMBRANE_BOUNDED_CELL_PROJECTION_ASSEMBLY

Organism: Homo sapiens
Source: MSigDB 2026.2.Hs, GO biological process

positive regulation of plasma membrane bounded cell projection assembly

Members (114):
ABI2 ACTR2 ACTR3 AKIRIN1 ANLN APC ARAP1 ARHGAP35 ARPC2 AUTS2 AVIL BBS4 BRK1 C15orf62 CARMIL2 CCDC88A CCL19 CCL21 CCP110 CCR7 CDC42 CDC42EP1 CDC42EP2 CDC42EP3 CDC42EP4
CDC42EP5 CEP120 CEP135 CFL1 CLRN1 COBL CROCC CSF2 CUL3 CYFIP1 DEF8 DOCK11 DPYSL3 ENTR1 EPS8 EPS8L1 EPS8L2 EPS8L3 F2RL1 FMR1 FNBP1L FSCN1 FUZ GPM6A GSK3B
HAP1 HRAS HSP90AA1 HTT IFT20 IFT88 IL5 KCTD10 KCTD17 KIT MARK4 MIEN1 MNS1 MSTN MYO3A MYO3B NCKAP1 NDEL1 NEURL1 NLGN1 NRP1 OCLN P2RX7 P2RY12 PALM
PFN1 PIK3CA PIK3R1 PLCE1 PLEK2 PLEKHM1 PLPPR5 PPP1R35 RAB11FIP3 RABL3 RAC1 RAC2 RALA RAP2A RAPGEF2 RAPGEF6 RBX1 RHOQ RIPOR2 SAXO1 SEPTIN7 SEPTIN9 STK26 TAPT1 TENM1
TENM2 TGFB3 TMEM216 TNF TNIK TSLIG3A TWF2 WASF2 WASHC1 WASL WNT1 WRAP73 ZMYND10 ZMYND8

Exact source: GO:0120034
